ClinVar Gene-Phenotype Associations
Organism: Homo sapiens
Source: Harmonizome
SNP-phenotype associations curated by ClinVar users from various sources

SCN4A (Hyperkalemic Periodic Paralysis Type 1)
FOXF1 (Pyloric stenosis, infantile hypertrophic, 5)
ATP2A2 (Darier disease, segmental)
GCNT2 (Adult i Blood Group with or without Congenital Cataract)
ZBTB16 (Skeletal defects, genital hypoplasia, and mental retardation)
MEN1 (Hyperparathyroidism 1)
MPZ (Roussy-Lévy syndrome)
SMAD3, TGFB2, TGFBR1, TGFBR2 (Loeys-Dietz syndrome)
CYP2B6 (Efavirenz response)
MSRB3 (Deafness, autosomal recessive 74)
DDX11 (Warsaw breakage syndrome)
MANBA (Beta-D-mannosidosis)
MFAP5 (Aortic aneurysm, familial thoracic 9)
GBA1 (Acute neuronopathic Gaucher's disease)
HBA2 (Hemoglobin H disease, nondeletional)
ADAMTS10 (Weill-Marchesani syndrome 1)
MKS1 (Bardet-Biedl syndrome 13)
MUSK, RAPSN (Myasthenic syndrome, congenital, associated with acetylcholine receptor deficiency)
XIAP (X-linked lymphoproliferative syndrome 2)
ABCD4 (METHYLMALONIC ACIDURIA AND HOMOCYSTINURIA, cblJ TYPE)
COL2A1 (Stickler syndrome type 1)
MRAP (Glucocorticoid deficiency 2)
NR3C1 (Glucocorticoid resistance, generalized)
NNT (Glucocorticoid deficiency 4)
IFNGR1 (Interferon gamma receptor deficiency)
AAAS (Glucocorticoid deficiency with achalasia)
TNFRSF1A (TNF receptor-associated periodic fever syndrome (TRAPS))
NR3C1 (Pseudohermaphroditism, female, with hypokalemia, due to glucocorticoid resistance)
